Organism: Mus musculus
Source: TFLink, small- and large-scale evidence

Targets (2):
Lfng Mesp2

Transcription factor: Hes7 (hes family bHLH transcription factor 7)
